Organism: Homo sapiens
Source: Harmonizome dataset HPO Gene-Disease Associations
Set type: phenotype
Association: gene-phenotype associations by mapping disease genes to disease phenotypes
Measurement: association by data aggregation

Genes (61):
KRT6B, SHOX, KRT6A, WNT7A, BCR, EOGT, MSX1, ITGB4, RIPK4, TBC1D24, DKC1, COL11A2, CRKL, COL2A1, COL7A1, RPS6KA3, SMARCE1, ARID1A, JUP, RBPJ, SOX11, PORCN, LBR, TINF2, KRT17,
ACTG2, SMARCB1, LAMA3, SMARCA4, WRAP53, ROR2, LRP4, DSP, NOTCH1, ARID1B, IHH, FLNB, ZBTB20, DOCK6, RTEL1, EPHX1, KRT16, RSPO4, MMP1, LMX1B, MAPK1, ARHGAP31, FIG4, CTSK, USB1,
CTC1, IKBKG, NOG, COL11A1, NOP10, WNT10A, TP63, NHP2, TERT, ITGA6, TERC

Gene list: anonychia
Aplasia of the nail. (Human Phenotype Ontology, HP_0001798)
Link: http://compbio.charite.de/hpoweb/showterm?id=HP:0001798
